WAY-344011
Homo sapiens, Probes & Drugs

Targets (4):
- ALDH1A1 (aldehyde dehydrogenase 1 family member A1): biochemical pActivity 4.62
- FTL (ferritin light chain): biochemical pActivity 4.4
- HPGD (15-hydroxyprostaglandin dehydrogenase): biochemical pActivity 4.4
- RORC (RAR related orphan receptor C): biochemical pActivity 4.85
